# steatotic liver disease

Organism: Danio rerio
Source: Alliance of Genome Resources disease annotations
Evidence codes: IC inferred by curator; IEA electronic annotation; TAS traceable author statement

A lipid storage disease characterized by the accumulation of large vacuoles of triglyceride fat in at least 5% of hepatocytes.

Associated genes (153):
- abca1a: marker via orthology, IEA based on Abca1 (Rno)
- abcc2: marker via orthology, IEA based on Abcc2 (Rno)
- abcc3: marker via orthology, IEA based on Abcc3 (Rno)
- acaca: implicated via orthology, IEA based on Acaca (Rno)
- acacb (acetyl-CoA carboxylase beta): implicated via orthology, IEA based on Acacb (Rno)
- acox1: marker via orthology, IEA based on Acox1 (Rno)
- adipoqa: marker via orthology, IEA based on ADIPOQ (Hsa), Adipoq (Rno)
- adipoqb: marker via orthology, IEA based on ADIPOQ (Hsa), Adipoq (Rno)
- adipor2: marker via orthology, IEA based on Adipor2 (Rno)
- adka: implicated via orthology, IEA based on Adk (Mmu)
- adkb: implicated via orthology, IEA based on Adk (Mmu)
- adrb2a: implicated via orthology, IEA based on ADRB2 (Hsa)
- adrb2b: implicated via orthology, IEA based on ADRB2 (Hsa)
- ahcy: implicated, TAS (p14nb) PMID:23720231; TAS (p14nb) PMID:19201949
- akt1 (AKT serine/threonine kinase 1): marker via orthology, IEA based on Akt1 (Rno)
- alpl (alkaline phosphatase, biomineralization associated): marker via orthology, IEA based on ALPL (Hsa)
- apoa1a: marker via orthology, IEA based on Apoa1 (Rno)
- apoa1b: marker via orthology, IEA based on Apoa1 (Rno)
- apoba: marker via orthology, IEA based on Apob (Rno)
- apobb.1 (apolipoprotein Bb, tandem duplicate 1): marker via orthology, IEA based on Apob (Rno)
- apobb.2: marker via orthology, IEA based on Apob (Rno)
- apoea (apolipoprotein Ea): implicated via orthology, IEA based on Apoe (Rno)
- apoeb: implicated via orthology, IEA based on Apoe (Rno)
- cat (catalase): marker via orthology, IEA based on Cat (Rno)
- ccl35.1 (chemokine (C-C motif) ligand 35, duplicate 1): marker via orthology, IEA based on CCL5 (Hsa)
- ccl35.2: marker via orthology, IEA based on CCL5 (Hsa)
- cdipt: implicated, TAS (hi559Tg) PMID:21488074; TAS (hi559Tg) PMID:23720231
- cers2a: implicated via orthology, IEA based on LAG1 (Sce)
- cers2b: implicated via orthology, IEA based on LAG1 (Sce)
- cers3b: implicated via orthology, IEA based on LAG1 (Sce)
- cers4a: implicated via orthology, IEA based on LAG1 (Sce)
- cers4b: implicated via orthology, IEA based on LAG1 (Sce)
- cers5: implicated via orthology, IEA based on LAG1 (Sce)
- cpe: marker via orthology, IEA based on CPE (Hsa)
- cps1: marker via orthology, IEA based on Cps1 (Rno)
- ctsba: marker via orthology, IEA based on Ctsb (Rno)
- ctsbb: marker via orthology, IEA based on Ctsb (Rno)
- cyp2y3: implicated via orthology, IEA based on CYP2E1 (Hsa)
- dgat2: implicated via orthology, IEA based on Dgat2 (Rno)
- fgf21: marker via orthology, IEA based on FGF21 (Hsa)
- fgfr1a: marker via orthology, IEA based on FGFR1 (Hsa)
- fgfr1b: marker via orthology, IEA based on FGFR1 (Hsa)
- g6pc1a.1: marker via orthology, IEA based on G6pc1 (Rno)
- g6pc1b: marker via orthology, IEA based on G6pc1 (Rno)
- ggt1a: marker via orthology, IEA based on GGT1 (Hsa)
- ggt1b: marker via orthology, IEA based on GGT1 (Hsa)
- gpt: marker via orthology, IEA based on GPT (Hsa)
- gpx1a: marker via orthology, IEA based on Gpx1 (Rno)
- gpx1b: marker via orthology, IEA based on Gpx1 (Rno)
- hadhaa: implicated via orthology, IEA based on HADHA (Hsa), Mtpα (Dme)
- hadhab: implicated via orthology, IEA based on HADHA (Hsa), Mtpα (Dme)
- hadhb (hydroxyacyl-CoA dehydrogenase trifunctional multienzyme complex subunit beta): implicated via orthology, IEA based on Mtpβ (Dme)
- hspa5 (heat shock protein family A (Hsp70) member 5): marker via orthology, IEA based on Hspa5 (Rno)
- htr2aa: implicated via orthology, IEA based on HTR2A (Hsa)
- htr2ab: implicated via orthology, IEA based on HTR2A (Hsa)
- htr2b: implicated via orthology, IEA based on HTR2B (Hsa)
- ikbkg: implicated via orthology, IEA based on Ikbkg (Mmu)
- il10: marker via orthology, IEA based on Il10 (Rno)
- il13ra2: implicated via orthology, IEA based on Il13ra2 (Rno)
- il1b (interleukin 1, beta): marker via orthology, IEA based on IL1B (Hsa), Il1b (Rno)
- il6: implicated via orthology, IEA based on Il6 (Rno)
- ins: marker via orthology, IEA based on INS (Hsa)
- insb: marker via orthology, IEA based on INS (Hsa)
- insig1: marker via orthology, IEA based on Insig1 (Rno)
- insra: implicated via orthology, IEA based on Insr (Rno)
- insrb: implicated via orthology, IEA based on Insr (Rno)
- ldlra: implicated via orthology, IEA based on Ldlr (Mmu), Ldlr (Rno)
- ldlrb: implicated via orthology, IEA based on Ldlr (Mmu), Ldlr (Rno)
- lepa: implicated via orthology, IEA based on Lep (Mmu) | marker via orthology, IEA based on LEP (Hsa), Lep (Rno)
- lepb: implicated via orthology, IEA based on Lep (Mmu) | marker via orthology, IEA based on LEP (Hsa)
- lgals3a: implicated via orthology, IEA based on Lgals3 (Mmu)
- lgals3b: implicated via orthology, IEA based on Lgals3 (Mmu)
- lrp6: implicated via orthology, IEA based on Lrp6 (Mmu)
- mc4r: implicated via orthology, IEA based on Mc4r (Mmu)
- mfn2: marker via orthology, IEA based on Mfn2 (Rno)
- mhc1uba: implicated via orthology, IEA based on HFE (Hsa)
- mhc1uma (major histocompatibility complex class I UMA): implicated via orthology, IEA based on HFE (Hsa)
- mhc1zba: implicated via orthology, IEA based on HFE (Hsa)
- mhc1zca: implicated via orthology, IEA based on HFE (Hsa)
- mhc1zda: implicated via orthology, IEA based on HFE (Hsa)
- mhc1zea: implicated via orthology, IEA based on HFE (Hsa)
- mhc1zfa: implicated via orthology, IEA based on HFE (Hsa)
- mhc1zja (major histocompatibility complex class I ZJA): implicated via orthology, IEA based on HFE (Hsa)
- mthfr: implicated via orthology, IEA based on MTHFR (Hsa)
- mttp: marker via orthology, IEA based on MTTP (Hsa)
- nlrc11: marker via orthology, IEA based on NLRP3 (Hsa)
- nlrc7: marker via orthology, IEA based on NLRP3 (Hsa)
- nlrc8: marker via orthology, IEA based on NLRP3 (Hsa)
- nlrc9: marker via orthology, IEA based on NLRP3 (Hsa)
- nlrp12l: marker via orthology, IEA based on NLRP3 (Hsa)
- nlrp3 (NLR family pyrin domain containing 3): marker via orthology, IEA based on NLRP3 (Hsa)
- nlrp3l2: marker via orthology, IEA based on NLRP3 (Hsa)
- nr3c2: marker via orthology, IEA based on Nr3c2 (Rno)
- opa1 (OPA1 mitochondrial dynamin like GTPase): marker via orthology, IEA based on Opa1 (Rno)
- pdgfc: implicated via orthology, IEA based on PDGFC (Hsa)
- plaua (plasminogen activator, urokinase a): implicated via orthology, IEA based on Plau (Mmu)
- plaub: implicated via orthology, IEA based on Plau (Mmu)
- pnpla3: implicated via orthology, IEA based on PNPLA3 (Hsa)
- pparaa: marker via orthology, IEA based on PPARA (Hsa), Ppara (Rno)
- pparab (peroxisome proliferator-activated receptor alpha b): marker via orthology, IEA based on PPARA (Hsa), Ppara (Rno)
- pparg: marker via orthology, IEA based on Pparg (Rno)
- ppargc1a: marker via orthology, IEA based on Ppargc1a (Rno)
- prkcda: implicated via orthology, IEA based on PRKCD (Hsa)
- prkcdb: implicated via orthology, IEA based on PRKCD (Hsa)
- ptena (phosphatase and tensin homolog A): marker via orthology, IEA based on PTEN (Hsa), Pten (Rno) | implicated via orthology, IEA based on Pten (Mmu)
- ptenb: implicated via orthology, IEA based on Pten (Mmu) | marker via orthology, IEA based on PTEN (Hsa), Pten (Rno)
- ptgs2a: implicated via orthology, IEA based on Ptgs2 (Rno)
- ptgs2b: implicated via orthology, IEA based on Ptgs2 (Rno)
- pycard (PYD and CARD domain containing): marker via orthology, IEA based on PYCARD (Hsa)
- rela: implicated via orthology, IEA based on Rela (Rno)
- rnh1: marker via orthology, IEA based on NLRP3 (Hsa)
- sec63: implicated, IC (st67) PMID:22864019; TAS (st67) PMID:23720231
- shc1 (SHC (Src homology 2 domain containing) transforming protein 1): marker via orthology, IEA based on SHC1 (Hsa)
- si:ch211-133h13.1: marker via orthology, IEA based on NLRP3 (Hsa)
- si:ch211-149a19.3: marker via orthology, IEA based on NLRP3 (Hsa)
- si:ch211-181d7.1: marker via orthology, IEA based on NLRP3 (Hsa)
- si:ch211-181d7.2: marker via orthology, IEA based on NLRP3 (Hsa)
- si:ch211-187g4.1: marker via orthology, IEA based on NLRP3 (Hsa)
- si:ch211-196h16.5: marker via orthology, IEA based on NLRP3 (Hsa)
- si:ch211-207e19.2: marker via orthology, IEA based on NLRP3 (Hsa)
- si:ch211-217a12.1 (si:ch211-217a12.1): marker via orthology, IEA based on GPT (Hsa)
- si:ch211-226o13.1: marker via orthology, IEA based on NLRP3 (Hsa)
- si:ch211-76m11.3: marker via orthology, IEA based on NLRP3 (Hsa)
- si:ch73-236c18.3: marker via orthology, IEA based on GGT1 (Hsa)
- si:ch73-24k9.2 (si:ch73-24k9.2): marker via orthology, IEA based on NLRP3 (Hsa)
- si:ch73-286h23.3: marker via orthology, IEA based on NLRP3 (Hsa)
- si:ch73-59p9.2: marker via orthology, IEA based on GGT1 (Hsa)
- si:dkey-11n14.1: marker via orthology, IEA based on NLRP3 (Hsa)
- si:dkey-121n8.5: marker via orthology, IEA based on NLRP3 (Hsa)
- si:dkey-121n8.7: marker via orthology, IEA based on NLRP3 (Hsa)
- si:dkey-165e24.1: marker via orthology, IEA based on NLRP3 (Hsa)
- si:dkey-222h21.12: marker via orthology, IEA based on GGT1 (Hsa)
- si:dkey-230i18.2: marker via orthology, IEA based on NLRP3 (Hsa)
- si:dkey-23k10.2: marker via orthology, IEA based on NLRP3 (Hsa)
- si:dkey-26m3.3: marker via orthology, IEA based on NLRP3 (Hsa)
- si:dkey-71l4.3: marker via orthology, IEA based on NLRP3 (Hsa)
- si:dkey-71l4.4: marker via orthology, IEA based on NLRP3 (Hsa)
- si:dkey-7i4.1: marker via orthology, IEA based on NLRP3 (Hsa)
- si:dkey-82i20.1: marker via orthology, IEA based on NLRP3 (Hsa)
- si:dkeyp-100h4.1: marker via orthology, IEA based on NLRP3 (Hsa)
- si:dkeyp-15a6.2: marker via orthology, IEA based on NLRP3 (Hsa)
- si:dkeyp-77c4.1: marker via orthology, IEA based on NLRP3 (Hsa)
- si:zfos-411a11.2: implicated via orthology, IEA based on CYP2E1 (Hsa)
- sirt1: implicated via orthology, IEA based on Sirt1 (Mmu)
- slc27a4: marker via orthology, IEA based on Slc27a4 (Rno)
- socs1a: implicated, TAS (ihb33) PMID:25759395; TAS (ihb29) PMID:25759395
- tm6sf2b: implicated, IC PMID:28027591
- trappc11: implicated, TAS (hi1532bTg) PMID:26912795; TAS (hi1532bTg) PMID:16000385; TAS (hi1532bTg) PMID:23720231
- txna (thioredoxin a): marker via orthology, IEA based on Txn1 (Rno)
- txnb: marker via orthology, IEA based on Txn1 (Rno)
- ucp2: marker via orthology, IEA based on Ucp2 (Rno)
- vdra: implicated via orthology, IEA based on VDR (Hsa)
- vdrb: implicated via orthology, IEA based on VDR (Hsa)

Further genes annotated to more specific terms (192):
abcg5, abcg8, acadvl, acer3, aco1, actb1, actb2, adra2a, adrb3a, adrb3b, aldh1l2, aldh2.1, aldh2.2, amfra, amfrb, apcs, ar, arrb2a, arrb2b, atg12, atg5, atg7, atp5f1a, becn1, bhmt,
birc2, bnip3la, bnip3lb, c3a.1, c3a.2, c3a.4, cahz, ccl38.1, ccl38.6, ccr11.1, ccr2, cd68, chia.1, chia.2, chia.3, chia.4, chia.5, cldn1, col1a1a, col1a1b, cpt1aa, crp3, crp4, crp6, crp7,
cyp7a1, cyp7a1b, dre-mir-21-1, dre-mir-21-2, ezh2, fasn, fkbp5, foxo1a, foxo1b, fto, g6pd, gpbar1, gpt2, gsr, gstk1, gstk2, gstk4, hamp, hmgcra, hmgcrb, hp, icam3, ide, ifnphi2, ifnphi3,
igf1, igf1ra, igf1rb, igfbp7, il13, il1fma, irf5, irgf1, irs2a, jak2a, jak2b, krt18a.1, krt18a.2, krt18b, lepr, lpla, mapk8a, mapk8b, mir122, mir223, mlycd, nampt4.1, nfe2l2a, ngfa, ngfb,
nos2a, nos2b, nr1h4, nts, nwd1, oclna, oclnb, pck1, pdgfrb, pemt, pgrmc1, phyh, pink1, pklr, pla2g7, plin1, plin3, plin6, pon1, pon2, ppargc1b, ppdpfa, ppdpfb, prkn, psmd7,
ren, ripk3, samm50, samm50l, scarb1, scd, scdb, serpine1, serpinf1, si:ch211-114l13.1, si:ch211-15j1.1, si:ch211-15j1.5, si:ch211-197e7.1, si:ch211-213a13.5, si:ch211-232d10.1, si:ch211-278p9.2, si:ch73-168d20.1, si:ch73-236c18.2, si:ch73-236c18.5, si:ch73-50f9.4, si:dkey-165o8.1, si:dkey-178j11.5, si:dkey-222h21.3, si:dkey-222h21.4, si:dkey-222h21.5,
si:dkey-257e4.2, si:dkey-40m6.14, sidt2, sirt2, sirt4, sirt6, slc22a21, slc22a4, slc22a5, slc27a1a, slc27a1b, slc7a3a, smad4a, smad4b, sod1, sod2, sphk2, srebf1, srebf2, stat1a, stat3, tfr1a, tfr1b, tg, tgfb1a,
tjp1a, tjp1b, tlr4ba, tlr9, tnfa, tnfb, txnipa, txnipb, ube2a, ube2al, ube2b, ubr1, ubr2, ulk1a, vwf, xbp1, zmpste24

Identifier: DOID:9452
Synonyms: fatty change of liver; fatty liver; fatty liver disease; hepatic lipidosis; hepatic steatosis; hepatosteatosis
Parent terms: is a liver disease; is a lipid storage disease
Child terms with annotated genes: metabolic dysfunction and alcohol associated liver disease (51); metabolic dysfunction-associated steatotic liver disease (253); Reye syndrome (2)
